microRNA set: heart looping (GO:0001947)
Species: Mus musculus
Database: miEAA, GO Annotations indirect mature

microRNAs (144):
mmu-miR-136-5p, mmu-miR-327, mmu-miR-3090-3p, mmu-miR-34a-5p, mmu-miR-7b-5p, mmu-miR-125b-1-3p, mmu-miR-410-3p, mmu-miR-669m-5p, mmu-miR-5101, mmu-miR-124-5p, mmu-miR-5125, mmu-miR-3094-5p, mmu-miR-183-5p, mmu-miR-466p-5p, mmu-miR-150-5p, mmu-miR-34c-5p, mmu-miR-301b-3p, mmu-miR-224-5p, mmu-miR-126a-5p, mmu-miR-144-3p, mmu-miR-324-3p, mmu-miR-669o-3p, mmu-miR-5127, mmu-miR-466j, mmu-miR-10b-5p,
mmu-miR-17-3p, mmu-miR-298-5p, mmu-miR-130a-3p, mmu-miR-466i-3p, mmu-miR-466l-5p, mmu-miR-301a-3p, mmu-miR-10a-5p, mmu-miR-200b-3p, mmu-miR-466d-5p, mmu-miR-709, mmu-miR-466h-5p, mmu-miR-466n-5p, mmu-miR-133a-3p, mmu-miR-362-3p, mmu-miR-92a-3p, mmu-miR-3110-5p, mmu-miR-466e-5p, mmu-miR-26a-5p, mmu-miR-210-3p, mmu-miR-27b-3p, mmu-miR-101a-3p, mmu-miR-1981-5p, mmu-miR-340-5p, mmu-miR-23b-5p, mmu-miR-19a-3p,
mmu-miR-3473b, mmu-miR-146a-5p, mmu-miR-374c-5p, mmu-miR-290a-5p, mmu-miR-511-3p, mmu-miR-339-5p, mmu-miR-139-5p, mmu-miR-145b, mmu-miR-291b-3p, mmu-miR-297b-5p, mmu-miR-101b-3p, mmu-miR-3083-5p, mmu-miR-466n-3p, mmu-miR-3089-5p, mmu-miR-130b-3p, mmu-miR-495-3p, mmu-miR-335-3p, mmu-miR-31-5p, mmu-miR-20b-5p, mmu-miR-34a-3p, mmu-miR-324-5p, mmu-miR-124-3p, mmu-miR-140-5p, mmu-miR-3085-3p, mmu-miR-196a-5p,
mmu-miR-1192, mmu-miR-380-3p, mmu-miR-107-3p, mmu-miR-344d-3p, mmu-miR-297c-5p, mmu-miR-669a-3-3p, mmu-miR-1a-3p, mmu-miR-875-5p, mmu-miR-106b-5p, mmu-miR-196b-5p, mmu-miR-181a-5p, mmu-miR-27a-3p, mmu-miR-669c-3p, mmu-miR-153-3p, mmu-miR-329-3p, mmu-miR-1958, mmu-miR-125b-2-3p, mmu-miR-146b-5p, mmu-miR-146a-3p, mmu-miR-669a-3p, mmu-miR-721, mmu-miR-1955-5p, mmu-miR-24-3p, mmu-miR-9-5p, mmu-miR-466a-5p,
mmu-miR-466q, mmu-miR-466m-5p, mmu-miR-199a-5p, mmu-miR-1929-5p, mmu-miR-19b-3p, mmu-miR-466f-3p, mmu-miR-1912-3p, mmu-miR-466k, mmu-miR-1198-5p, mmu-miR-363-3p, mmu-miR-125b-5p, mmu-miR-669m-3p, mmu-miR-292a-5p, mmu-miR-5135, mmu-miR-504-5p, mmu-miR-93-5p, mmu-miR-3064-5p, mmu-miR-15a-5p, mmu-miR-1195, mmu-miR-133a-5p, mmu-miR-1187, mmu-miR-129-2-3p, mmu-miR-20a-5p, mmu-miR-30e-5p, mmu-miR-425-5p,
mmu-miR-1896, mmu-miR-297a-5p, mmu-miR-206-3p, mmu-miR-129-5p, mmu-miR-326-3p, mmu-miR-344e-3p, mmu-miR-137-3p, mmu-miR-223-3p, mmu-miR-17-5p, mmu-miR-467f, mmu-miR-669d-5p, mmu-miR-222-3p, mmu-miR-16-5p, mmu-miR-106a-5p, mmu-miR-1199-5p, mmu-miR-23b-3p, mmu-miR-1971, mmu-miR-129-1-3p, mmu-miR-466i-5p
